Bean golden yellow mosaic virus-[Puerto Rico]: curated Gene Ontology annotations
Source: UniProt-GOA
Evidence codes: IDA direct assay

exit of virus from host cell nucleus through nuclear pore (biological process, GO:0039675)
- BC1 (Movement protein BC1): involved in, IDA PMID:8587985
